Organism: Danio rerio
Source: Alliance of Genome Resources curated wild-type expression
Aspect: zebrafish anatomy

Genes expressed here (20):
- cd74a (CD74 molecule, major histocompatibility complex, class II invariant chain a): (Hatching:Long-pec, RNA in situ) PMID:22210003
- clrn1 (clarin 1): (Larval:Day 4, immunohistochemistry) PMID:25365995; (Pharyngula:Prim-5, immunohistochemistry) PMID:25365995; 1 more
- pdzd7a (PDZ domain containing 7a): (Larval:Day 5, immunohistochemistry) PMID:20440071; (Larval:Day 5, RNA in situ) PMID:20440071
- ush1ga (Usher syndrome 1Ga (autosomal recessive)): (Larval:Day 5, immunohistochemistry) PMID:30380418
- myo7aa (myosin VIIAa): (Pharyngula:Prim-5, RNA in situ) PMID:28751305; (Pharyngula:Prim-15, RNA in situ) PMID:28751305
- ush1c (Usher syndrome 1C): (Larval:Day 5, immunohistochemistry) PMID:21757509
- slc17a8 (solute carrier family 17 member 8): (Larval:Day 5, immunohistochemistry) PMID:22875945
- dmxl2 (Dmx like 2): (Larval:Day 4, RNA in situ) PMID:22875945
- grxcr1a (glutaredoxin and cysteine rich domain containing 1 a): (Larval:Day 5, immunohistochemistry) PMID:30380418
- macf1a (microtubule actin crosslinking factor 1a): (Larval:Day 5, RNA in situ) PMID:24381291
- ddt (D-dopachrome tautomerase): (Hatching:Long-pec, RNA in situ) PMID:22210003
- ntrk2b (neurotrophic tyrosine kinase, receptor, type 2b): (Adult, immunohistochemistry) PMID:32806650
- tectb (tectorin beta): (Larval:Protruding-mouth, RNA in situ) PMID:21829695
- fscn2b (fascin actin-bundling protein 2, retinal b): (Larval:Day 5, RNA in situ) PMID:26180195
- lhfpl5a (LHFPL tetraspan subfamily member 5a): (Larval:Day 5, RNA in situ) PMID:32009898
- atp2b1a (ATPase plasma membrane Ca2+ transporting 1a): (Larval:Day 5, RNA in situ); (Hatching:Long-pec, RNA in situ) PMID:21084119
- pdzd7b (PDZ domain containing 7b): (Larval:Day 5, RNA in situ) PMID:20440071
- dre-mir-182 (microRNA 182): (Pharyngula:Prim-5, RNA in situ) PMID:20203184
- tmc2a (transmembrane channel-like 2a): (Pharyngula:Prim-5, RNA in situ) PMID:25114259; (Larval:Day 5, RNA in situ) PMID:25114259
- otofa (otoferlin a): (Larval:Protruding-mouth, immunohistochemistry) PMID:21745464

Structure: hair cell anterior macula
Specialized neuronal receptor cells of the anterior macula. (Also see Anatomical Atlas entry for hair cells by T. Whitfield.)
Identifier: ZFA:0000678
Synonyms: sensory hair cells anterior macula
Parent terms: is a hair cell; part of anterior macula
